Organism: Caenorhabditis elegans
Source: WormBase anatomy annotations

Genes expressed here (1):
- lin-12 (lin-12/Notch intracellular domain): WBPaper00002277

Structure: Z4.aapa
Post-embryonic cell of pedigree Z4.aapa.
Identifier: WBbt:0007734
Parent terms: is a post-embryonic cell
